# G-quadruplex DNA formation

Organism: Aspergillus nidulans FGSC A4
Source: Gene Ontology annotations
Aspect: biological process
Evidence codes: IEA electronic annotation

A DNA metabolic process that results in the formation of G-quadruplex DNA structures, in which groups of four guanines adopt a flat, cyclic Hoogsteen hydrogen-bonding arrangement known as a guanine tetrad or G-quartet. The stacking of several layers of G-quartets forms G-quadruplexes, in which one or more DNA single strands are assembled in parallel and/or antiparallel, with interactions that can be either intra- or intermolecular in nature.

Genes annotated directly (1):
- ANIA_07143 (putative ribosome associated DnaJ chaperone Zuotin): involved in, IEA

Identifier: GO:0071919
Synonyms: G quadruplex DNA formation; G quartet DNA formation; G-quartet DNA formation
Parent terms: is a DNA metabolic process
